GO term: pyruvate dehydrogenase (quinone) activity
Species: Pseudomonas aeruginosa PAO1
Database: Gene Ontology annotations
Description: Catalysis of the reaction: a ubiquinone + H2O + pyruvate = a ubiquinol + acetate + CO2.
Identifier: GO:0052737
Synonyms: pyruvate:ubiquinone oxidoreductase activity
Parent terms: is a oxidoreductase activity, acting on the aldehyde or oxo group of donors, with a quinone or similar compound as acceptor
Aspect: molecular function
Evidence codes: IBA biological aspect of ancestor

Genes annotated directly (2):
- poxB (pyruvate dehydrogenase): enables, IBA
- PA2108 (thiamine pyrophosphate protein): enables, IBA
